Organism: Rattus norvegicus
Source: Alliance of Genome Resources disease annotations
Evidence codes: IDA direct assay; IEA electronic annotation; IEP expression pattern; IMP mutant phenotype

Associated genes (24):
- Fgl2 (fibrinogen-like 2): marker, IEP PMID:28892130
- Foxp3 (forkhead box P3): marker, IEP PMID:28892130; IEP PMID:19907173
- Rps6 (ribosomal protein S6): implicated, IDA PMID:22014063
- Sirt1 (sirtuin 1): marker, IEP PMID:17322642
- Cav2 (caveolin 2): marker, IEP PMID:17060028
- Casp3 (caspase 3): marker, IEP PMID:28903333
- Il10 (interleukin 10): marker, IEP PMID:19907173
- Cd40 (CD40 molecule): implicated, IMP PMID:25297507
- Ager (advanced glycosylation end product-specific receptor): marker, IEP PMID:24599045
- Pparg (peroxisome proliferator-activated receptor gamma): marker, IEP PMID:15167281
- Il6 (interleukin 6): implicated, IDA PMID:26339812
- Icam1 (intercellular adhesion molecule 1): marker, IEP PMID:11701617
- Hmgb1 (high mobility group box 1): marker, IEP PMID:24599045
- Hspa5 (heat shock protein family A (Hsp70) member 5): marker, IEP PMID:21927577
- Myh6 (myosin heavy chain 6): implicated via orthology, IEA based on MYH6 (Hsa)
- Grk2 (G protein-coupled receptor kinase 2): marker, IEP PMID:30024944
- Cd28 (Cd28 molecule): implicated, IDA PMID:19907173
- Ccl2 (C-C motif chemokine ligand 2): marker, IEP PMID:11472393
- Hamp (hepcidin antimicrobial peptide): marker, IEP PMID:19615879
- Reg3b (regenerating family member 3 beta): marker, IEP PMID:18774541
- Kcna5 (potassium voltage-gated channel subfamily A member 5): marker, IEP PMID:15306225
- Rorc (RAR-related orphan receptor C): marker, IEP PMID:28892130
- Il13 (interleukin 13): implicated, IMP PMID:15902684
- Cav1 (caveolin 1): marker, IEP PMID:17060028

Disease: autoimmune myocarditis
An autoimmune disease of cardiovascular system that is characterized by inflammation of the heart muscle.
Identifier: DOID:0080767
Parent terms: is a autoimmune disease of cardiovascular system; is a myocarditis
